# L-tyrosine biosynthetic process

Organism: Arabidopsis thaliana
Source: Gene Ontology annotations
Aspect: biological process
Evidence codes: IEA electronic annotation; IMP mutant phenotype

The chemical reactions and pathways resulting in the formation of tyrosine, an aromatic amino acid, 2-amino-3-(4-hydroxyphenyl)propanoic acid.

Genes annotated directly (5):
- AT1G15710 (prephenate dehydrogenase family protein): involved in, IEA
- AT5G34930 (arogenate dehydrogenase): involved in, IEA
- GCR1 (G-protein-coupled receptor 1): acts upstream of or within, IMP PMID:16415218
- GP ALPHA 1 (G protein alpha subunit 1): acts upstream of or within, IMP PMID:16415218
- PD1 (prephenate dehydratase 1): acts upstream of or within, IMP PMID:16415218

Identifier: GO:0006571
Synonyms: tyrosine anabolism; tyrosine biosynthesis; tyrosine formation; tyrosine synthesis
Parent terms: is a aromatic amino acid biosynthetic process; is a erythrose 4-phosphate/phosphoenolpyruvate family amino acid biosynthetic process
